Organism: Caenorhabditis elegans
Source: WormEnrichr library GO Biological Process 2018
Set type: genes annotated to a Gene Ontology biological process

Genes (12):
mec-17, F40F4.7, sumv-2, atat-2, ruvb-2, cec-7, ruvb-1, cbp-1, F54E7.9, bir-1, ZK1127.3, mrg-1

Set: internal peptidyl-lysine acetylation (GO:0018393)
